Organism: Homo sapiens
Source: DSigDB
Evidence: approved drug, PubChem bioassay activity

Targets (24):
- CACNA1A (calcium voltage-gated channel subunit alpha1 A)
- CACNA1B (calcium voltage-gated channel subunit alpha1 B)
- CACNA1C (calcium voltage-gated channel subunit alpha1 C)
- CACNA1D (calcium voltage-gated channel subunit alpha1 D)
- CACNA1E (calcium voltage-gated channel subunit alpha1 E)
- CACNA1F (calcium voltage-gated channel subunit alpha1 F)
- CACNA1G (calcium voltage-gated channel subunit alpha1 G)
- CACNA1H (calcium voltage-gated channel subunit alpha1 H)
- CACNA1I (calcium voltage-gated channel subunit alpha1 I)
- CACNA1S (calcium voltage-gated channel subunit alpha1 S)
- CACNA2D1 (calcium voltage-gated channel auxiliary subunit alpha2delta 1)
- CACNB1 (calcium voltage-gated channel auxiliary subunit beta 1)
- CACNB2 (calcium voltage-gated channel auxiliary subunit beta 2)
- CACNB3 (calcium voltage-gated channel auxiliary subunit beta 3)
- CACNB4 (calcium voltage-gated channel auxiliary subunit beta 4)
- CACNG1 (calcium voltage-gated channel auxiliary subunit gamma 1)
- CACNG2 (calcium voltage-gated channel auxiliary subunit gamma 2)
- CACNG3 (calcium voltage-gated channel auxiliary subunit gamma 3)
- CACNG4 (calcium voltage-gated channel auxiliary subunit gamma 4)
- CACNG5 (calcium voltage-gated channel auxiliary subunit gamma 5)
- CACNG6 (calcium voltage-gated channel auxiliary subunit gamma 6)
- CACNG7 (calcium voltage-gated channel auxiliary subunit gamma 7)
- CACNG8 (calcium voltage-gated channel auxiliary subunit gamma 8)
- ESR1 (estrogen receptor 1): Potency 13.3332 uM

Compound: Pregabalin
